# paclitaxel

Organism: Homo sapiens
Source: DSigDB
Evidence: approved drug, ChEMBL activity

Targets (3):
- ABCB1 (ATP binding cassette subfamily B member 1)
- AR (androgen receptor): Potency 50.1 nM
- GMNN (geminin DNA replication inhibitor): Potency 168.9 nM; Potency 22.4 nM; Potency 65.1 nM; Potency 53.4 nM
